# Dendritic cell, Bone marrow

Organism: Homo sapiens
Source: CellMarker 2.0
Tissue: Bone marrow
Condition: normal

Marker genes (12):
- CD1A (CD1a molecule): experiment (PMID 10661571)
- CD40 (CD40 molecule): experiment (PMID 27809931)
- CD80 (CD80 molecule): experiment (PMID 27809931)
- CD86 (CD86 molecule): experiment (PMID 27809931, 32849606)
- HLA-DR: experiment (PMID 32849606)
- IRF7 (interferon regulatory factor 7): experiment (PMID 35260165)
- IRF8 (interferon regulatory factor 8): experiment (PMID 35260165)
- ITGAX (integrin subunit alpha X): experiment (PMID 33242413)
- MHC class II: experiment (PMID 27809931)
- PDCD1LG2 (programmed cell death 1 ligand 2): reported as PDL2; experiment (PMID 32849606)
- PLAC8 (placenta associated 8): experiment (PMID 35260165)
- PTPRC (protein tyrosine phosphatase receptor type C): reported as CD45; experiment (PMID 33242413)

Cell Ontology: CL:0000451
Papers: Characterization of the adherent cells developed in Dexter-type long-term cultures from human umbilical cord blood. Stem cells (Dayton, Ohio) 2000 (PMID 10661571) | Trichinella spiralis paramyosin activates mouse bone marrow-derived dendritic cells and induces regulatory T cells. Parasites & vectors 2016 (PMID 27809931) | Differential Accumulation and Activation of Monocyte and Dendritic Cell Subsets in Inflamed Synovial Fluid Discriminates Between Juvenile Idiopathic Arthritis and Septic Arthritis. Frontiers in immunology 2020 (PMID 32849606) | The Transition from Quiescent to Activated States in Human Hematopoietic Stem Cells Is Governed by Dynamic 3D Genome Reorganization. Cell stem cell 2020 (PMID 33242413) | Hematopoietic differentiation is characterized by a transient peak of entropy at a single-cell level. BMC biology 2022 (PMID 35260165)
